GO term: transmembrane transport
Species: Candida tropicalis MYA-3404
Database: Gene Ontology annotations
Description: The process in which a solute is transported across a lipid bilayer, from one side of a membrane to the other.
Identifier: GO:0055085
Synonyms: membrane transport
Parent terms: is a transport; is a cellular process
Child terms with annotated genes: glycerophosphodiester transmembrane transport (3); amino acid transmembrane transport (39); xenobiotic transmembrane transport (4); nucleotide-sugar transmembrane transport (2); polyol transmembrane transport (1); carbohydrate transmembrane transport (6); monoatomic ion transmembrane transport (18); oligopeptide transmembrane transport (5); azole transmembrane transport (1); xenobiotic export from cell (14); protein transmembrane transport (8); ammonium transmembrane transport (4); import across plasma membrane (4); export across plasma membrane (12); carboxylic acid transmembrane transport (3)
Aspect: biological process
Evidence codes: IEA electronic annotation

Genes annotated directly: acts upstream of or within, IEA (239):
CTRG_03646, CTRG_04557, CTRG_05560, CTRG_05874, CTRG_01373, OPT1, CTRG_06184, CTRG_01994, CTRG_03602, CTRG_02527, YMC2, CTRG_01913, CTRG_06219, CTRG_00066, HGT16, GNP1, CTRG_03011, CTRG_06100, CTRG_05148, CTRG_00038, CTRG_05923, CTRG_05792, CTRG_03683, HGT19, CTRG_02211,
PHO91, CTRG_00039, CTRG_05345, HGT18, CTRG_04240, CAN3, CTRG_03034, GAP5, TRK1, CTRG_04967, CTRG_04581, CTRG_00956, CTRG_00959, CTRG_03960, TPO4, YMC1, CTRG_00773, CTRG_03938, MDL1, CTRG_02603, NUP, YEA4, CTRG_00275, CTRG_05872, CTRG_05953,
CTRG_05011, CTRG_02586, CTRG_02082, CTRG_03806, CTRG_05346, CTRG_05890, AGC1, HUT1, PXA1, OPT7, CTRG_00631, SIT1, SSY1, CTRG_02628, MTM1, CTRG_05569, CTRG_02506, FTR1, ZRT2, CTRG_00662, TPO2, ZRT1, MNR2, CTRG_05905, CTRG_01881,
CTRG_05663, OAC1, CTRG_03335, NAG3, HGT9, CTRG_00968, HGT7, DUR4, FTR2, CTRG_04646, CTRG_00368, CTRG_06081, VRG4, CTRG_00772, ECM3, HGT10, CAN2, PXA2, CTRG_00952, CTRG_03481, CTRG_00051, GAP2, MDR1, CTRG_03413, HGT2,
CTRG_05693, PHO84, LEU5, AGP3, CAN1, SGE1, CTRG_04189, ITR1, QDR2, HGT14, ATM1, CTRG_03204, CTRG_05347, GAP4, CTRG_04694, YOR1, CTRG_03676, CTRG_01570, CTRG_04133, CTRG_06098, CTRG_00810, DUR3, CTRG_04011, CTRG_05438, CTRG_00513,
CTRG_03572, HIP1, CTRG_01413, MRS4, MRS2, CTRG_03501, CTRG_00329, JEN2, CTRG_00140, CTRG_04963, CTRG_00579, SUL2, CTRG_05559, CTRG_03634, MIR1, HGT12, CTRG_02609, CTRG_06084, HST6, HGT20, CTRG_04387, FGR2, CTRG_00558, CTRG_03775, HOL1,
GAP1, VCX1, PHO87, AAP1, CTRG_04052, CTRG_00234, CTRG_00722, CTRG_02741, QDR1, HGT3, CTRG_01374, CTRG_05781, XUT1, CTRG_05052, CTRG_02833, CTRG_03730, NHX1, CTRG_04131, CTRG_06249, CTRG_03958, CTRG_06250, CTRG_03209, JEN1, CTRG_01648, GIT1,
CTRG_04584, CTRG_02846, QDR3, CTRG_03403, CTRG_04499, CTRG_00888, CTRG_03278, CNH1, LYP1, TNA1, CTRG_00811, CTRG_01697, CTRG_00976, GEF2, CTP1, ALP1, CTRG_05160, CTRG_03663, CTRG_01036, CTRG_05935, SFC1, HGT4, GAP6, CTRG_02313, CTRG_02884,
FTH1, RIM2, CTRG_01411, CTRG_03145, CTRG_03647, CTRG_03589, CTRG_05507, HXT5, CTRG_01848, CTRG_05022, CTRG_02352, PET9, CTRG_02737, CTRG_04985, HGT17, CTRG_00040, CCH1, CTRG_04303, CTRG_05344, CTRG_01165, POR1, CTRG_02216, CTRG_06235, CTRG_01849, CTRG_03318,
CTRG_02078, CTRG_02514, OPT8, ALR1, CTRG_00918, TPO3, TOM40, CTRG_00741, CTRG_01143, CTRG_05753, CTRG_01409, CTRG_05023, MDL2, CTRG_05662

Further genes annotated to more specific terms (50):
CTRG_03955, CTRG_02610, MUP1, HNM4, HAK1, PEX1, CNT, CTRG_01121, CTRG_02606, PEX13, CTR2, CTRG_01353, CTRG_01125, CTRG_00286, GPT1, TPO5, CTRG_01741, CTRG_03757, CTRG_01908, GAL1, SSZ1, CTRG_01352, TOK1, LSP1, RPN4,
CTRG_02613, PEX7, UGA6, CTR1, KAR2, CTRG_00008, CTRG_00090, MEP1, MEP2, CTRG_00358, HNM1, VPS34, UGA4, FCY21, FRP1, CTRG_05804, NAG6, MNN2, CTRG_03659, CTRG_02336, HNM3, NPR1, PEX5, PEX14, CDR4
